Organism: Homo sapiens
Source: Gene Ontology annotations
Aspect: biological process
Evidence codes: IBA biological aspect of ancestor; IDA direct assay; IEA electronic annotation; NAS non-traceable author statement

Genes annotated directly (18):
- CNOT7 (CCR4-NOT transcription complex subunit 7): involved in, IDA PMID:31439799
- DCP1A: involved in, NAS PMID:24510189; IEA
- DCP1B: involved in, NAS PMID:24510189; IEA
- DCP2: involved in, NAS PMID:24510189; IEA; IBA
- DCPS (decapping enzyme, scavenger): involved in, IEA; IBA
- DDX6 (DEAD-box helicase 6): involved in, NAS PMID:24510189
- EDC3: involved in, NAS PMID:24510189
- EDC4: involved in, NAS PMID:24510189
- LSM1 (LSM1 homolog, mRNA degradation associated): involved in, NAS PMID:30873189; IBA
- LSM2 (LSM2 homolog, U6 small nuclear RNA and mRNA degradation associated): involved in, NAS PMID:30873189
- LSM3 (LSM3 homolog, U6 small nuclear RNA and mRNA degradation associated): involved in, NAS PMID:30873189
- LSM4 (LSM4 homolog, U6 small nuclear RNA and mRNA degradation associated): involved in, NAS PMID:30873189
- LSM5 (LSM5 homolog, U6 small nuclear RNA and mRNA degradation associated): involved in, NAS PMID:30873189
- LSM6 (LSM6 homolog, U6 small nuclear RNA and mRNA degradation associated): involved in, NAS PMID:30873189
- LSM7 (LSM7 homolog, U6 small nuclear RNA and mRNA degradation associated): involved in, NAS PMID:30873189
- PATL1 (PAT1 homolog 1, processing body mRNA decay factor): involved in, IDA PMID:20584987; IDA PMID:20852261; IEA; IBA
- PATL2 (PAT1 homolog 2): involved in, IEA; IBA
- XRN1 (5'-3' exoribonuclease 1): involved in, NAS PMID:24510189

Complexes and other annotated entities (3):
- LSM1-7 complex: involved in, NAS PMID:30873189
- RNA decapping and exonuclease complex, DCP1A variant: involved in, NAS PMID:24510189
- RNA decapping and exonuclease complex, DCP1B variant: involved in, NAS PMID:24510189

GO term: deadenylation-dependent decapping of nuclear-transcribed mRNA
Cleavage of the 5'-cap of a nuclear mRNA triggered by shortening of the poly(A) tail to below a minimum functional length.
Identifier: GO:0000290
Synonyms: deadenylation-dependent decapping of nuclear mRNA; deadenylylation-dependent decapping
Parent terms: is a nuclear-transcribed mRNA catabolic process; is a mRNA methylguanosine-cap decapping; part of nuclear-transcribed mRNA catabolic process, deadenylation-dependent decay
